Organism: Homo sapiens
Source: Enrichr library Rummagene signatures
Set type: gene sets mined from supplementary tables of open-access papers
Resource: https://rummagene.com/

Labelled up (678):
AADAC, ABCA13, ABCB7, ABCC3, ABCF2, ABCF2-H2BK1, ABHD17C, ACAT2, ACOT7, ACP1, ACTR6, ADA, ADAM8, ADGRF4, ADHFE1, AFAP1L1, AGR2, AHCYL1, AJAP1, AK1, AKR1C1, AKR1C2, AKR1C3, AKR1C4, ALDH1L2,
ALDH3B1, ALDOC, ALOXE3, ANKRD42, ANO6, ANXA10, AP3S1, APBB2, APIP, ARF4, ARFIP1, ARG2, ARHGAP18, ARHGAP6, ARHGEF4, ARL4D, ARL5B, ARPC1A, ASIC1, ASNS, ASS1, ATF4, ATMIN, ATP2C2, ATP5PO,
ATP6V1G1, ATPAF1, B3GNT5, BANF1, BASP1, BBOF1, BBS10, BCAT1, BCKDK, BCL10, BCL2A1, BIRC3, BLCAP, BLVRA, BNIP3, BRK1, BTBD1, C1D, C1QTNF6, CALM3, CAMTA1, CANT1, CAPRIN2, CARM1, CASP3,
CCDC25, CCDC6, CCDC92, CCL20, CCND2, CCNDBP1, CCNG2, CCNJL, CCNY, CD22, CDA, CDH4, CDK2AP2, CDYL, CERK, CETN2, CFAP251, CFAP263, CFAP300, CFAP54, CFAP57, CFAP69, CFL2, CHAC1, CHCHD4,
CHRM3, CIART, CIB1, CITED4, CLCN6, CLDN16, CLIC3, CNN2, CNN3, COA8, COL5A1, COMMD8, COPA, COPB1, COPB2, COPS4, COPS7A, COPS8, COQ10B, COTL1, COX7A2L, CPA4, CPNE2, CRBN, CREB3L1,
CRTAP, CSF3, CSTPP1, CTBP2, CTNNBIP1, CUL1, CXCL1, CXCL17, CXCL2, CXCL3, CYB5B, CYP27B1, CYP4F11, CYP4F12, CYP4F2, CYP4V2, CYSTM1, DAP, DCPH1, DCUN1D1, DDAH1, DDHD2, DDX54, DENND6B, DGUOK,
DHRS13, DHX40, DIABLO, DLK2, DMTN, DNAJB6, DNAJB9, DNAJC25, DNAJC25-GNG10, DNAJC8, DNAL4, DOK4, DPCD, DPH3, DPH3P1, DPM1, DRC8, DRC9, DUSP10, DUSP14, DUSP5, DUSP6, DUSP9, DYNLRB1, DYNLT1,
DYRK2, E2F5, EEFSEC, EHD1, EHD3, EID1, EIF4EBP1, ELOC, ELP5, ENTPD3, EOGT, EPB41L5, ERO1B, ETV1, EVI5, F8A1, F8A2, F8A3, FA2H, FABP5, FABP5P3, FADS2, FAM107B, FAM167A, FBP1,
FBXL3, FBXO17, FBXO21, FBXO25, FBXO27, FBXO3, FBXO36, FBXO7, FBXO8, FDFT1, FDPS, FDX1, FECH, FERMT2, FEZ1, FEZ2, FHDC1, FHL1, FHL3, FKBP1A, FKBP1C, FLI1, FLOT1, FLOT2, FNBP1L,
FOXP4, FTSJ1, FUOM, FUZ, GABARAP, GABARAPL2, GABPB1, GATAD2A, GCH1, GCKR, GCLC, GCLM, GCSH, GDAP1, GJB4, GLO1, GLRX2, GLUL, GNA12, GNG10, GNG4, GNPNAT1, GPI, GPN1, GPN2,
GPR158, GPS2, GRAMD1B, GRHL3, GRK5, GSKIP, GSTM4, GTF2B, GTF3A, H3-3A, H3-5, HACD2, HADH, HAS2, HDDC2, HEBP1, HECTD3, HEPHL1, HHEX, HIBADH, HID1, HMGCL, HMGCR, HORMAD1, HS3ST3A1,
HSF1, HSPB8, IDH2, IFNE, IFT20, IFT22, IFT38, IFT54, IFT88, IGFBP4, IL1R2, IL20RB, IL24, IL2RG, IL31RA, IL36G, IL6, ILK, IPMK, IQCK, IRAK1BP1, IRAK2, ISCU, ISY1, ISY1-RAB43,
ITGB2, ITPK1, JDP2, JMJD8, KASH5, KAT8, KCNIP3, KCTD1, KDM1B, KDSR, KIAA0930, KIF9, KLF11, KLHL2, KLHL4, KLHL41, KMT5B, KRT33A, KRT81, KRT85, KRTCAP2, LAPTM5, LCK, LCP1, LEMD1,
LEPR, LGALS3, LIMS1, LITAF, LONRF3, LOX, LRIF1, LRRC40, LRRC41, LYRM1, LZTFL1, MAGED1, MAGED2, MAL, MALSU1, MAN2A1, MAOA, MAP1LC3B, MAP1LC3B2, MAP4K2, MAP7, MAPK15, MAPK3, MCUB, MED8,
MEF2D, MELTF, METTL5, MGLL, MLF1, MMAB, MME, MMP10, MOB1A, MOB3A, MOCS2, MPV17, MREG, MRPL21, MRPL48, MRPL49, MRPL50, MSC, MSMO1, MSRB2, MVD, MXD4, MXRA7, MYCBP, MYD88,
MYO5A, MZT1, N4BP1, NAA11, NAA20, NAT10, NAXE, NCF1, NCF1B, NCF1C, NCK2, NDRG2, NDUFAF1, NDUFB5, NECTIN2, NFIX, NFKB1, NID1, NIPAL1, NIPAL4, NIPSNAP2, NLRP3, NME4, NOG, NOL4L,
NQO1, NRAS, NRBP1, NT5DC1, NUS1, NXN, NXT2, OAF, OAZ1, ODC1, OGFRL1, OR11A1, ORC4, OSBP2, OSCP1, OTULINL, PACS2, PAFAH1B2, PAIP2, PBDC1, PCBD1, PCCB, PCNX4, PDCD2L, PDCD4,
PDE4D, PDE9A, PDHB, PDLIM1, PEG10, PEPD, PFDN1, PGAM1, PGAM4, PGD, PGK1, PGLYRP3, PGM1, PHC2, PHF19, PHGDH, PHYKPL, PIK3R1, PIM2, PITPNC1, PKD2, PLAAT3, PLAGL1, PLEKHA1, PLPP5,
PLRG1, PLS1, PLTP, PM20D2, PNPLA8, PNRC1, POLD2, POLR2E, POPDC3, PPARD, PPIL6, PPP2R5A, PPP2R5C, PRDM1, PRDX3, PRKACB, PRKAR1A, PROSER2, PRRG1, PTHLH, PTP4A1, PTPN9, PTPRR, PTRHD1, PTX3,
PUDP, PXDN, R3HDM4, RAB15, RAB25, RAB31, RAB8B, RAC2, RBM38, RBM47, RCAN3, RCBTB1, REXO2, RFLNB, RFX5, RGS2, RGS20, RHOD, RHOF, RIMOC1, RIN3, RIT1, RNF11, RNF141, RNF144B,
RNF19B, RNF2, RNLS, ROPN1L, RPIA, RPL3, RPS6KA3, RRM2, RRM2B, RSL24D1, RTF1, RTL8A, RTL8B, RTL8C, RWDD2B, S100A9, SAMTOR, SAV1, SCEL, SDC1, SDC3, SDCBP2, SEC14L1, SEC23A, SECISBP2L,
SEH1L, SELENOT, SEMA4A, SEMA4G, SEMA7A, SENP2, SEPTIN6, SEPTIN9, SERP1, SFRP1, SGK1, SH2D2A, SH3BGRL2, SH3GL1, SIAH2, SINHCAF, SIRT1, SKP2, SLAMF9, SLC19A2, SLC25A43, SLC2A9, SLC30A9, SLC35A1, SLC39A10,
SLC43A1, SLC5A3, SMAP1, SMARCA1, SMOC1, SNRPD3, SNRPN, SNU13, SNURF, SNX15, SNX2, SNX6, SNX7, SOCS1, SORBS3, SORCS2, SPA17, SPATA2, SPATS2, SPRR2A, SPRR2B, SPRR2D, SPRR2E, SPRR2F, SPRR2G,
SPRR3, SPRY4, SPTLC3, SRA1, STARD10, STC1, STK40, STOM, STRADB, STRAP, STX7, STXBP1, STYX, SUMO1, SURF1, SYNGR1, SYT16, TAF10, TAF13, TBC1D13, TBC1D14, TBCA, TBL1X, TBL1Y, TCAIM,
TCEAL8, TCP11L2, TCTN2, TEX261, TFB2M, TFPI, THAP1, THSD4, TIMMDC1, TMA7, TMA7B, TMCC3, TMEM167A, TMEM183A, TMEM183BP, TMEM216, TMEM230, TMEM64, TMEM67, TMPRSS11E, TNFRSF11B, TNFRSF9, TNFSF15, TOM1L1, TOP2B,
TPK1, TPRG1L, TPST1, TRAPPC1, TRIB3, TRIOBP, TRMT112, TSC22D1, TSR3, TTC7B, TWF1, TWIST2, TXK, TXNIP, TXNL4A, UBA2, UBE2A, UBE2Q2, UBL3, UBL7, UBQLN2, UCHL3, USP28, VAC14, VAMP7,
VGLL1, VPS11, VPS37B, VSIG1, VTA1, VWA5A, WASHC4, WBP2, WDR45, WRNIP1, WSB1, WWC1, WWP1, XBP1, XTBD1, YAF2, YPEL3, YPEL5, YY1, ZC3H12A, ZDHHC20, ZER1, ZFP36L1, ZFP42, ZIC2,
ZNF185, ZNF280C, ZNHIT6

Gene set: PMC9899484-LSA-2022-01692 TableS2.xlsx-UP Regulated Transcripts-677 Elements Included Exclusively In Up Transcripts UT-SCC12A siDKC1
Study: PMC9899484
